GO term: ubiquitin-protein transferase activity
Species: Schizosaccharomyces pombe
Database: Gene Ontology annotations
Description: Catalysis of the transfer of ubiquitin from one protein to another via the reaction X-Ub + Y = Y-Ub + X, where both X-Ub and Y-Ub are covalent linkages.
Identifier: GO:0004842
Parent terms: is a ubiquitin-like protein transferase activity
Child terms with annotated genes: ubiquitin protein ligase activity (70); ubiquitin conjugating enzyme activity (12)
Aspect: molecular function
Evidence codes: IBA biological aspect of ancestor; IEA electronic annotation; ISS sequence or structural similarity

Genes annotated directly (9):
- gid2 (ubiquitin-protein ligase E3): contributes to, IBA | enables, IEA
- cwf24 (zf-C3HC4 domain-containing and GCN5-like protein cwf24): enables, IBA
- prp19 (E3 ubiquitin-protein ligase PRP19): enables, IEA; IBA
- snt2 (Lid2 complex PHD finger subunit Snt2): enables, IBA
- nse1 (Smc5-6 complex ubiquitin-protein ligase E3 subunit Nse1): enables, IBA
- ubc4 (ubiquitin-conjugating enzyme Ubc4): enables, ISS; IEA
- irc20 (ATP-dependent DNA helicase): enables, ISS
- mot2 (CCR4-Not complex subunit Mot2): enables, IEA; IBA
- gid9 (ubiquitin ligase complex subunit): contributes to, IBA | enables, IEA

Genes annotated directly: enables, IEA (16):
ubc1, pub1, itt1, pub3, pub2, cyp8, dma1, mug30, ufd2, brl2, SPOM_SPAC12B10.01C, hul5, brl1, ptr1, dbl4, ubc7

Further genes annotated to more specific terms (57):
- apc10 (anaphase-promoting complex substrate recognition subunit Apc10)
- apc11 (anaphase-promoting complex ubiquitin -protein ligase E3 subunit Apc11)
- asr1 (ubiquitin-protein ligase E3 Asr1)
- bop1 (ubiquitin-protein ligase E3)
- cps3 (zinc finger protein Cps3)
- dbl5 (ubiquitin-protein ligase E3 Dbl5)
- doa10 (ubiquitin ligase Doa10)
- dsc1 (ubiquitin-protein ligase E3)
- dsc2 (Dsc E3 ligase complex subunit Dsc2)
- hel2 (ubiquitin-protein ligase E3)
- hrd1 (synviolin family ubiquitin-protein ligase Hrd1)
- ipa1 (mRNA processing protein)
- meu34 (ubiquitin-protein ligase E3 Meu34)
- mlo2 (ubiquitin protein ligase E3 component mlo2)
- mms2 (ubiquitin-conjugating enzyme Mms2)
- mpe1 (RBBP6 family ubiquitin-protein ligase E3)
- pas4 (peroxin pas4)
- pep3 (ubiquitin-protein ligase E3)
- pex12 (ubiquitin-protein ligase E3)
- pib1 (ubiquitin-protein ligase E/phosphatidylinositol(3)-phosphate binding protein)
- pmh1 (transcription factor TFIIK complex ubiquitin-protein ligase E3 subunit, Pmh1)
- pqr1 (ubiquitin-protein ligase E3)
- rad8 (ATP-dependent chromatin remodeller/ubiquitin-protein ligase E3 Rad8)
- rbx1 (SCF ubiquitin ligase complex subunit Rbx1)
- rfp1 (SUMO-targeted ubiquitin-protein ligase subunit Rfp1)
- rhp16 (ATP-dependent helicase)
- rhp18 (postreplication repair E3 ubiquitin-protein ligase)
- rhp6 (ubiquitin-conjugating enzyme E2 2)
- rkr1 (ubiquitin-protein ligase E3)
- rnf10 (ubiquitin-protein ligase E3)
- rnf13 (RING finger protein)
- rnf170 (ubiquitin-protein ligase E3)
- rrp1 (ATP-dependent DNA helicase)
- rrp2 (DNA translocase/ SUMO-targeted ubiquitin ligase E3)
- san1 (RING finger protein)
- sea3 (SEA complex subunit Sea3)
- sea4 (GATOR2-SEACAT complex ubiquitin-protein ligase E3 subunit Sea4)
- slx8 (SUMO-targeted ubiquitin-protein ligase E3 Slx8)
- SPOM_SPAC16A10.03C (Pep5/Vps11-like zinc finger domain-containing protein)
- SPOM_SPAC16E8.13 (ubiquitin-protein ligase E3)
- SPOM_SPAC2F3.16 (ubiquitin-protein ligase E3)
- SPOM_SPBC14F5.10C (ubiquitin-protein ligase E3)
- SPOM_SPBC15C4.06C (ubiquitin-protein ligase E3)
- SPOM_SPBC32F12.07C (MARCH family ubiquitin-protein ligase E3)
- SPOM_SPBP4H10.07 (ubiquitin-protein ligase E3)
- SPOM_SPCC1739.01 (zf-CCCH type zinc finger protein)
- SPOM_SPCC4G3.12C (ubiquitin-protein ligase E3)
- ubc11 (ubiquitin-conjugating enzyme E2-C Ubc11)
- ubc13 (ubiquitin-conjugating enzyme Ubc13)
- ubc14 (ubiquitin conjugating enzyme Ubc14)
- ubc15 (ubiquitin-conjugating enzyme Ubc15)
- ubc16 (ubiquitin conjugating enzyme Ubc16)
- ubc6 (ubiquitin conjugating enzyme Ubc6)
- ubc8 (ubiquitin conjugating enzyme Ubc8)
- ubr1 (N-end-recognizing protein, UBR ubiquitin-protein ligase E3 Ubr1)
- ubr11 (ubiquitin-protein ligase E3 Ubr11)
- vps11 (HOPs complex subunit Pep5/Vps11)
